Organism: Homo sapiens
Source: Enrichr library GO Molecular Function 2026
Set type: genes annotated to a Gene Ontology molecular function
Resource: http://www.geneontology.org/

Genes (10):
NLRP12 AIM2 CARD8 TIMM50 APAF1 BAD HSPD1 NLRP3 PYCARD NLRP1

Gene set: Cysteine-type Endopeptidase Activator Activity (GO:0140608)
